# WRKY17 binding targets

Organism: Arabidopsis thaliana
Source: Plant Cistrome DAP-seq (O'Malley et al. 2016)
Assay: DAP-seq on PCR-amplified, unmethylated leaf genomic DNA
Peaks: 495
Target rule: peak summit from 1,000 bp upstream to 200 bp downstream of the gene start

Genes with a peak near their start (178):
AGP22, AGP6, ALAAT2, AMT1;1, AMY2, ARI16, AT1G02360, AT1G05575, AT1G06330, AT1G07175, AT1G10800, AT1G10810, AT1G16930, AT1G23510, AT1G27180, AT1G47497, AT1G48070, AT1G48080, AT1G48640, AT1G51790, AT1G51850, AT1G51860, AT1G53366, AT1G53370, AT1G53633,
AT1G53635, AT1G54070, AT1G59570, AT1G59910, AT1G65486, AT1G67635, AT1G69450, AT1G70810, AT1G71691, AT1G72860, AT1G72870, AT1G76070, AT1G76120, AT1G80450, AT2G01010, AT2G01020, AT2G01021, AT2G01023, AT2G01790, AT2G07687, AT2G08986, AT2G17760, AT2G22650, AT2G27590, AT2G29995,
AT2G31990, AT2G32090, AT2G33890, AT2G33900, AT2G35910, AT2G36255, AT2G36260, AT2G39518, AT2G39980, AT2G40113, AT2G46915, AT3G02790, AT3G06142, AT3G09030, AT3G09960, AT3G13500, AT3G15357, AT3G17770, AT3G17780, AT3G20380, AT3G23175, AT3G41762, AT3G41979, AT3G45160, AT3G53170,
AT3G59695, AT3G60290, AT3G62220, AT4G00905, AT4G13500, AT4G14385, AT4G14390, AT4G16195, AT4G20100, AT4G20770, AT4G25580, AT4G27620, AT4G30150, AT4G32360, AT4G32670, AT4G38820, AT4G40011, AT5G08450, AT5G08460, AT5G10340, AT5G18360, AT5G22560, AT5G24040, AT5G39770, AT5G44470,
AT5G47740, AT5G47980, AT5G48440, AT5G54760, AT5G57230, AT5G65166, ATB' GAMMA, ATMND1, ATSAC1B, ATTRX4, AUG1, BIA1, BPEp, CCR1, ckl4, CRK26, CYP705A12, CYP705A33, CYP705A6, DAF1, ECA2, emb2746, EMB3137, EPF1, ESP,
EXO70C2, FCLY, FLS4, HEMA2, HLECRK, IAA2, ISU1, JAX1, LPPepsilon1, LUL3, LUL4, LYK4, MEE39, MLO14, MPK2, MVD1, MYB41, NAC001, NiaP, NIP3;1, NodGS, NPR4, OVA5, PAP9, PDE337,
PDIL5-3, PIP5K3, POLA2, PP2-B6, PPI2, PRA1.B5, PRN, PROT2, RABA1b, RHS19, RPM1, RTL1, SDH2-3, SIG4, sks4, SPT42, SULTR1;1, SUMO3, TCP20, THO7, TOP3A, TTA1, UPS1, UVR8, WAKL4,
WAVH2, WOX4, WRKY42

Family: WRKY
Product: WRKY DNA-binding protein 17
GEO sample: GSM1925687
